otic placode epithelium
Mus musculus, Alliance of Genome Resources curated wild-type expression

Identifier: EMAPA:16197
Parent terms: is a inner ear epithelium; part of otic placode
Aspect: anatomical structure

Genes expressed here (14):
- Fgf3 (fibroblast growth factor 3): (TS12, RNA in situ) PMID:12810586; (TS13, RNA in situ) PMID:12810586
- Cdh1 (cadherin 1): (TS14, immunohistochemistry) PMID:16452098
- Neurog1 (neurogenin 1): (TS14, RNA in situ) PMID:15084464
- Nr2f1 (nuclear receptor subfamily 2, group F, member 1): (TS14, RNA in situ) PMID:15907456
- Fut4 (fucosyltransferase 4): (TS13, immunohistochemistry) PMID:8593669
- Slitrk6 (SLIT and NTRK-like family, member 6): (TS13, RNA in situ) PMID:14643680
- Eya1 (EYA transcriptional coactivator and phosphatase 1): (TS13, knock-in reporter) PMID:18678597
- Nr2f2 (nuclear receptor subfamily 2, group F, member 2): (TS14, RNA in situ) PMID:15907456
- Sox10 (SRY (sex determining region Y)-box 10): (TS14, knock-in reporter) PMID:23684581
- Tbx1 (T-box 1): (TS14, RNA in situ) PMID:15084464; (TS13, RNA in situ) PMID:15084464
- Ctnnb1 (catenin beta 1): (TS14, immunohistochemistry) PMID:16452098
- Rbp1 (retinol binding protein 1, cellular): (TS14, RNA in situ) PMID:1849812
- Pax2 (paired box 2): (TS12, RNA in situ) PMID:12810586
- Neurod1 (neurogenic differentiation 1): (TS14, RNA in situ) PMID:15084464
